Organism: Homo sapiens
Source: Gene Ontology annotations
Aspect: biological process
Evidence codes: IDA direct assay; IMP mutant phenotype

Genes annotated directly (3):
- PIH1D1 (PIH1 domain containing 1): involved in, IMP (causally upstream of positive regulation of transcription of nucleolar large rRNA by RNA polymerase I) PMID:22368283
- SMARCB1 (SWI/SNF related BAF chromatin remodeling complex subunit B1): involved in, IDA (causally upstream of positive regulation of transcription of nucleolar large rRNA by RNA polymerase I; has input PIH1D1) PMID:22368283
- SMARCA4 (SWI/SNF related BAF chromatin remodeling complex subunit ATPase 4): involved in, IDA (causally upstream of positive regulation of transcription of nucleolar large rRNA by RNA polymerase I; has input PIH1D1) PMID:22368283

GO term: positive regulation of glucose mediated signaling pathway
Any process that activates or increases the frequency, rate or extent of glucose mediated signaling pathway.
Identifier: GO:1902661
Synonyms: positive regulation of glucose mediated signalling; up regulation of glucose mediated signaling pathway; up regulation of glucose mediated signalling; up-regulation of glucose mediated signaling pathway; up-regulation of glucose mediated signalling; upregulation of glucose mediated signaling pathway
Parent terms: is a positive regulation of signal transduction; is a regulation of glucose mediated signaling pathway
Regulates: positively regulates glucose mediated signaling pathway
